# chromosome 16p12.1 deletion syndrome

Organism: Saccharomyces cerevisiae S288C
Source: Alliance of Genome Resources disease annotations
Evidence codes: IEA electronic annotation

A chromosomal deletion syndrome that has material basis in a 520 kb deletion on the short (p) arm of the chromosome at a location designated 16p12.1 and is characterized by developmental delay, craniofacial dysmorphology, and congenital heart defects.

Associated genes (2):
- RPC37 (DNA-directed RNA polymerase III subunit C37): implicated via orthology, IEA based on Polr3E (Dme)
- QCR2 (ubiquinol--cytochrome-c reductase subunit 2): implicated via orthology, IEA based on UQCR-C2 (Dme)

Identifier: DOID:0060399
Synonyms: chromosome 16p12.1 deletion syndrome, 520kb
Parent terms: is a chromosomal deletion syndrome
